# argininosuccinate lyase activity

Organism: Nakaseomyces glabratus CBS 138
Source: Gene Ontology annotations
Aspect: molecular function
Evidence codes: IEA electronic annotation

Catalysis of the reaction: N-(L-arginino)succinate = fumarate + L-arginine.

Genes annotated directly (1):
- CAGL0I08987g: enables, IEA

Identifier: GO:0004056
Parent terms: is a amidine-lyase activity
